biliary atresia
Saccharomyces cerevisiae S288C, Alliance of Genome Resources disease annotations

A cholestasis characterized by blockage of the ducts that carry bile from the liver to the gallbladder.

Identifier: DOID:13608
Synonyms: atresia of bile duct; congenital biliary atresia; extrahepatic biliary atresia; Familial Extrahepatic Biliary Atresia; idiopathic extrahepatic biliary atresia
Parent terms: is a cholestasis; is a bile duct disease; is a Digestive System Abnormalities
Evidence codes: IEA electronic annotation

Associated genes (2):
- ECM38 (gamma-glutamyltransferase): marker via orthology, IEA based on GGT1 (Hsa)
- TEP1 (putative phosphatidylinositol-3,4,5-trisphosphate 3-phosphatase): marker via orthology, IEA based on PTEN (Hsa)
